# Dilatation of the cerebral artery

Organism: Homo sapiens
Source: Human Phenotype Ontology gene annotations

The presence of a localized dilatation or ballooning of a cerebral artery.

Genes with this phenotype in their diseases (54):
- PRKCSH (PRKCSH beta subunit of glucosidase II): Isolated polycystic liver disease (ORPHA:2924, occasional)
- SMAD3 (SMAD family member 3): Aneurysm-osteoarthritis syndrome (ORPHA:284984, frequent); aneurysm-osteoarthritis syndrome (OMIM:613795, 8/27); Familial thoracic aortic aneurysm and aortic dissection (ORPHA:91387, occasional)
- ALG8 (ALG8 alpha-1,3-glucosyltransferase): Isolated polycystic liver disease (ORPHA:2924, occasional)
- LOX (lysyl oxidase): Familial thoracic aortic aneurysm and aortic dissection (ORPHA:91387, occasional)
- BICC1 (BicC family RNA binding protein 1): Autosomal dominant polycystic kidney disease (ORPHA:730, occasional)
- MFAP5 (microfibril associated protein 5): Familial thoracic aortic aneurysm and aortic dissection (ORPHA:91387, occasional)
- MYH11 (myosin heavy chain 11): Familial aortic dissection (ORPHA:229, occasional); Familial thoracic aortic aneurysm and aortic dissection (ORPHA:91387, occasional)
- TGFB2 (transforming growth factor beta 2): Familial thoracic aortic aneurysm and aortic dissection (ORPHA:91387, occasional)
- ALG5 (ALG5 dolichyl-phosphate beta-glucosyltransferase): Autosomal dominant polycystic kidney disease (ORPHA:730, occasional)
- COL5A1 (collagen type V alpha 1 chain): Classical Ehlers-Danlos syndrome (ORPHA:287, occasional); Multifocal Fibromuscular Dysplasia (OMIM:619329, 1/4)
- PLOD3 (procollagen-lysine,2-oxoglutarate 5-dioxygenase 3): bone fragility with contractures, arterial rupture, and deafness (OMIM:612394, 1/1)
- SPTBN1 (spectrin beta, non-erythrocytic 1): developmental delay, impaired speech, and behavioral abnormalities (OMIM:619475, 1/29)
- PKD1 (polycystin 1, transient receptor potential channel interacting): Autosomal dominant polycystic kidney disease (ORPHA:730, occasional)
- ELN (elastin): Familial thoracic aortic aneurysm and aortic dissection (ORPHA:91387, occasional)
- HEY2 (hes related family bHLH transcription factor with YRPW motif 2): Familial thoracic aortic aneurysm and aortic dissection (ORPHA:91387, occasional)
- COL1A1 (collagen type I alpha 1 chain): Classical Ehlers-Danlos syndrome (ORPHA:287, occasional)
- COL3A1 (collagen type III alpha 1 chain): autosomal dominant Ehlers-Danlos syndrome, vascular type (OMIM:130050)
- ALG9 (ALG9 alpha-1,2-mannosyltransferase): Autosomal dominant polycystic kidney disease (ORPHA:730, occasional)
- MYLK (myosin light chain kinase): Familial thoracic aortic aneurysm and aortic dissection (ORPHA:91387, occasional)
- CYP11B1 (cytochrome P450 family 11 subfamily B member 1): Familial hyperaldosteronism type I (ORPHA:403, occasional)
- FBN1 (fibrillin 1): Familial thoracic aortic aneurysm and aortic dissection (ORPHA:91387, occasional)
- CYP11B2 (cytochrome P450 family 11 subfamily B member 2): Familial hyperaldosteronism type I (ORPHA:403, occasional)
- PCNT (pericentrin): microcephalic osteodysplastic primordial dwarfism type II (OMIM:210720)
- DNAJB11 (DnaJ heat shock protein family (Hsp40) member B11): Autosomal dominant polycystic kidney disease (ORPHA:730, occasional)
- EFEMP2 (EGF-like fibulin extracellular matrix protein 2): Familial thoracic aortic aneurysm and aortic dissection (ORPHA:91387, occasional)
- LRP5 (LDL receptor related protein 5): Isolated polycystic liver disease (ORPHA:2924, occasional)
- PDE11A (phosphodiesterase 11A): Carney complex (ORPHA:1359, very rare)
- ACTA2 (actin alpha 2, smooth muscle): multisystemic smooth muscle dysfunction syndrome (OMIM:613834); Familial thoracic aortic aneurysm and aortic dissection (ORPHA:91387, occasional)
- NEK8 (NIMA related kinase 8): Autosomal dominant polycystic kidney disease (ORPHA:730, occasional)
- STAT1 (signal transducer and activator of transcription 1): STAT1-related autoimmune enteropathy and endocrinopathy-susceptibility to chronic infections syndrome (ORPHA:391487, frequent)
- SEC63 (SEC63 protein translocation regulator): Isolated polycystic liver disease (ORPHA:2924, occasional)
- TGFBR1 (transforming growth factor beta receptor 1): Loeys-Dietz syndrome 1 (OMIM:609192); Familial thoracic aortic aneurysm and aortic dissection (ORPHA:91387, occasional)
- GANAB (glucosidase II alpha subunit): Autosomal dominant polycystic kidney disease (ORPHA:730, occasional); polycystic kidney disease 3 with or without polycystic liver disease (OMIM:600666, 2/20)
- APOA1 (apolipoprotein A1): (OMIM:620657, 1/1)
- FOXE3 (forkhead box E3): Familial thoracic aortic aneurysm and aortic dissection (ORPHA:91387, occasional)
- NF1 (neurofibromin 1): 17q11 microdeletion syndrome (ORPHA:97685, occasional)
- PKD2 (polycystin 2, transient receptor potential cation channel): Autosomal dominant polycystic kidney disease (ORPHA:730, occasional)
- PRKG1 (protein kinase cGMP-dependent 1): Familial thoracic aortic aneurysm and aortic dissection (ORPHA:91387, occasional)
- THSD4 (thrombospondin type 1 domain containing 4): Familial thoracic aortic aneurysm and aortic dissection (ORPHA:91387, occasional)
- GGCX (gamma-glutamyl carboxylase): body skin hyperlaxity due to vitamin K-dependent coagulation factor deficiency (OMIM:610842, 1/2); Body skin hyperlaxity due to vitamin K-dependent coagulation factor deficiency (ORPHA:91135, very rare)
- COL5A2 (collagen type V alpha 2 chain): Classical Ehlers-Danlos syndrome (ORPHA:287, occasional)
- TGFB3 (transforming growth factor beta 3): Familial thoracic aortic aneurysm and aortic dissection (ORPHA:91387, occasional)
- TONSL (tonsoku like, DNA repair protein): SPONASTRIME dysplasia (ORPHA:93357, occasional)
- GAA (alpha glucosidase): glycogen storage disease II (OMIM:232300)
- FARSB (phenylalanyl-tRNA synthetase subunit beta): Rajab interstitial lung disease with brain calcifications 1 (OMIM:613658, 2/2)
- TGFBR2 (transforming growth factor beta receptor 2): Loeys-Dietz syndrome 2 (OMIM:610168, 5/50); Familial thoracic aortic aneurysm and aortic dissection (ORPHA:91387, occasional)
- SMAD2 (SMAD family member 2): Loeys-Dietz syndrome 6 (OMIM:619656, 3/11); Familial thoracic aortic aneurysm and aortic dissection (ORPHA:91387, occasional)
- IPO8 (importin 8): VISS syndrome (OMIM:619472, 1/7)
- BGN (biglycan): Meester-Loeys syndrome (OMIM:300989, 1/15)
- PRKAR1A (protein kinase cAMP-dependent type I regulatory subunit alpha): Familial atrial myxoma (ORPHA:615, very rare); Carney complex (ORPHA:1359, very rare)
- IFT140 (intraflagellar transport 140): Autosomal dominant polycystic kidney disease (ORPHA:730, occasional)
- COL4A1 (collagen type IV alpha 1 chain): autosomal dominant familial hematuria-retinal arteriolar tortuosity-contractures syndrome (OMIM:611773, 5/9); HANAC syndrome (ORPHA:73229, frequent)
- MAT2A (methionine adenosyltransferase 2A): Familial thoracic aortic aneurysm and aortic dissection (ORPHA:91387, occasional)
- SMAD4 (SMAD family member 4): Familial thoracic aortic aneurysm and aortic dissection (ORPHA:91387, occasional)

Genes in whose patients this phenotype was looked for and not seen (3):
- PRKCSH : polycystic liver disease 1 (OMIM:174050, 0/6)
- IFT140 : polycystic kidney disease 9 (OMIM:621164, 0/3)
- TGFB2 : Loeys-Dietz syndrome 4 (OMIM:614816, 0/7)

Further genes annotated to more specific terms (4):
ENG THSD1 ANGPTL6 TGFBR3

Identifier: HP:0004944
Parent terms: is a Vascular dilatation; is a Abnormal cerebral artery morphology
Child terms with annotated genes: Cerebral berry aneurysm (6); Fusiform cerebral aneurysm (1)
